# delayed epiphyseal ossification

Organism: Homo sapiens
Source: Harmonizome dataset HPO Gene-Disease Associations
Set type: phenotype
Association: gene-phenotype associations by mapping disease genes to disease phenotypes
Measurement: association by data aggregation

Genes (10):
- CYP27B1 (cytochrome P450 family 27 subfamily B member 1)
- CYP2R1 (cytochrome P450 family 2 subfamily R member 1)
- COMP (cartilage oligomeric matrix protein)
- COL9A3 (collagen type IX alpha 3 chain)
- SLC34A3 (solute carrier family 34 member 3)
- CLCN5 (Cl-/H+ antiporter 5)
- VDR (vitamin D receptor)
- COL2A1 (collagen type II alpha 1 chain)
- KIF22 (kinesin family member 22)
- PTH1R (parathyroid hormone 1 receptor)

Link: http://compbio.charite.de/hpoweb/showterm?id=HP:0002663
